# regulation of leukocyte adhesion to arterial endothelial cell

Organism: Homo sapiens
Source: Gene Ontology annotations
Aspect: biological process
Evidence codes: IEA electronic annotation; ISS sequence or structural similarity

Any process that modulates the frequency, rate or extent of leukocyte adhesion to arterial endothelial cell.

Genes annotated directly (1):
- ZDHHC21 (zDHHC palmitoyltransferase 21): involved in, ISS; IEA

Further genes annotated to more specific terms (6):
ALOX5, EFNB2, EPHA4, KLF4, MIR92A1, TNF

Identifier: GO:1904997
Parent terms: is a regulation of leukocyte adhesion to vascular endothelial cell
Regulates: regulates leukocyte adhesion to arterial endothelial cell
Child terms with annotated genes: negative regulation of leukocyte adhesion to arterial endothelial cell (1); positive regulation of leukocyte adhesion to arterial endothelial cell (5)
